Organism: Homo sapiens
Source: Enrichr library ProteomicsDB 2020
Set type: proteins with high abundance in a cell line or tissue by mass spectrometry
Resource: https://www.proteomicsdb.org/

Genes (153):
ACTG1, ADAT1, AHDC1, AKT3, ALDH1A3, AMOTL1, ARHGAP39, ASB9, ATP5PB, ATP5PF, BANF1, BARD1, BCAS3, BCOR, BLTP3A, C1QBP, CA5B, CAPS, CASZ1, CBFA2T2, CDC37, CNIH4, CNP, COL4A1, COL4A2,
COLGALT1, CSPP1, CTNNA2, EIF4EBP1, EIF5A, EPC1, EVI5, FAAP100, FAM168A, FARP1, FBXO11, FCER1G, FKBP10, FMNL2, FRMD4A, FRMD6, GEMIN7, GPN2, GSK3B, GSN, GTF2IRD1, H1-0, HMGA1, HNRNPA2B1, HPCAL1,
IL13RA2, IMPDH2, INPP5F, IRS2, ITGB8, KBTBD2, KDM6A, KHDRBS1, KIAA1217, LARP6, LATS1, LMNA, LMTK2, LOXL4, LSM5, LYPLA2, LYST, MACROH2A1, MAGEA4, MANSC1, MAPK1IP1L, MARCKSL1, MED9, MELTF, MOCOS,
MT2A, MTAP, MYG1, NDEL1, NES, NHSL1, NKAP, PACSIN3, PDE1C, PDLIM3, PHC2, PHF12, PHF21A, PLOD3, PLXNA2, POLI, POMGNT1, PPM1G, PREP, PRKCSH, PRKD1, PXN, PYGB, RAD23B, REST,
RGL2, RPL23A, RPL29, RPL4, RPL5, RPL7, RPLP0, RPLP1, RPLP2, RPS15, RPS19, RPS5, RPS6KA3, S100A1, SCAMP3, SEC61G, SENP6, SERBP1, SF1, SH3BGRL3, SH3PXD2A, SIK2, SLC26A2, SNX14, SOX10,
SPATS2L, SPCS1, SPHK2, SPRY4, SREBF2, STARD13, STOML2, STX16, SYNM, TBCD, TBP, TBX3, THEM4, TNRC18, TNRC6C, TOMM22, TOMM6, TPCN1, TRERF1, TTC21B, UBE2N, USP40, VIM, VPS37B, WNK4,
YIF1B, YIPF2, ZBTB2

Gene set: Melanoma A-375 BTO:0002806 3hrs 25cm
